Organism: Mus musculus
Source: CellMarker 2.0
Tissue: Bone marrow
Condition: Fibrosarcoma

Marker genes (2):
- Gsr (glutathione reductase): reported as Gr-1; experiment (PMID 34675917)
- Itgam (integrin alpha M): experiment (PMID 34675917)

Cell type: Myeloid derived suppressor cell (MDSC), Bone marrow, Fibrosarcoma
Cell Ontology: CL:0000889
Papers: GM-CSF Nitration Is a New Driver of Myeloid Suppressor Cell Activity in Tumors. Frontiers in immunology 2021 (PMID 34675917)
